abnormal learning/memory/conditioning
Mus musculus, Mouse Genome Informatics, Mammalian Phenotype annotations of single-gene genotypes

altered ability to receive, store, process or recall informational stimuli

Identifier: MP:0002063
Synonyms: abnormal learning/ memory; neurological/behavioral: learning/memory anomalies; neurological/behavioral: learning/memory impairment; neurological/behavioural: learning/memory anomalies; neurological/behavioural: learning/memory impairment
Parent terms: is a abnormal cognition
Child terms with annotated genes: abnormal response to new environment (666); abnormal object recognition memory (87); abnormal spatial learning (269); abnormal temporal memory (236); abnormal associative learning (390); abnormal discrimination learning (29); abnormal motor learning (64); abnormal spatial reference memory (106); abnormal spatial working memory (97); abnormal nonassociative learning (26); enhanced learning (18); impaired learning (146); enhanced conditioning behavior (71); impaired conditioning behavior (161); abnormal inhibitory learning (8)
Further genes annotated only to more specific terms: 1154

Genes whose perturbation gives this phenotype (61):
- Adgrb1 (adhesion G protein-coupled receptor B1): Adgrb1<tm1Egvm>/Adgrb1<tm1Egvm> PMID:25751059
- Adra1b (adrenergic receptor, alpha 1b): Adra1b<tm1Cta>/Adra1b<tm1Cta> PMID:11222061
- App (amyloid beta precursor protein): App<tm1Cwe>/App<tm1Cwe> PMID:8001115; App<tm1Ini>/App<+> PMID:15147316; App<tm2.1Tcs>/App<tm2.1Tcs> PMID:24728269; 1 more
- Arhgap11a (Rho GTPase activating protein 11A): Arhgap11a<em2(ARHGAP11B)Wbh>/Arhgap11a<+> PMID:33938018
- Arsg (arylsulfatase G): Arsg<tm1Tdi>/Arsg<tm1Tdi> PMID:22689975
- Cacna1b (calcium channel, voltage-dependent, N type, alpha 1B subunit): Cacna1b<tm1Hssh>/Cacna1b<tm1Hssh> PMID:16939638
- Camk4 (calcium/calmodulin-dependent protein kinase IV): Camk4<tm1Tch>/Camk4<tm1Tch> PMID:16982426
- Chst10 (carbohydrate sulfotransferase 10): Chst10<tm1Msch>/Chst10<tm1Msch> PMID:12213450
- Cnr1 (cannabinoid receptor 1): Cnr1<tm1.1Ltz>/Cnr1<tm1.1Ltz> PMID:12152079
- Cplx2 (complexin 2): Cplx2<tm1Bros>/Cplx2<tm1Bros> PMID:12915444
- Crhr1 (corticotropin releasing hormone receptor 1): Crhr1<tm1Klee>/Crhr1<tm1Klee> PMID:10448190
- Csf1r (colony stimulating factor 1 receptor): Csf1r<tm1Ers>/Csf1r<+> PMID:25497733
- Disc1 (disrupted in schizophrenia 1): Disc1<tm1Kara>/Disc1<tm1Kara> PMID:16484369; Disc1<tm1Kara>/Disc1<+> PMID:16484369; Disc1<del>/Disc1<del> PMID:16484369
- Dlg4 (discs large MAGUK scaffold protein 4): Dlg4<tm2.1Grnt>/Dlg4<tm2.1Grnt> PMID:20952458; Dlg4<tm1.1Tdoi>/Dlg4<tm1.1Tdoi> PMID:23268962
- Dlgap4 (DLG associated protein 4): Dlgap4<Gt(XH723)Byg>/Dlgap4<Gt(XH723)Byg> PMID:30664629
- Fa2h (fatty acid 2-hydroxylase): Fa2h<tm1.1Hama>/Fa2h<tm1.1Hama> PMID:21491498
- Fmr1 (fragile X messenger ribonucleoprotein 1): Fmr1<tm1Cgr>/Y PMID:14981523; Fmr1<tm2Cgr>/Y PMID:15876460
- Fosb (Fos B proto-oncogene, AP-1 transcription factor subunit): Fosb<tm2.1Yun>/Fosb<tm2.1Yun> PMID:21679928
- Ghr (growth hormone receptor): Ghr<tm1Jjk>/Ghr<tm1Jjk> PMID:11336996
- Gnai1 (G protein subunit alpha i1): Gnai1<tm1Drs>/Gnai1<tm1Drs> PMID:14715142; Gnai1<tm1Drs>/Gnai1<+> PMID:14715142
- Gsk3b (glycogen synthase kinase 3 beta): Gsk3b<tm1.1Atak>/Gsk3b<+> PMID:18958152
- Hcn1 (hyperpolarization activated cyclic nucleotide gated potassium channel 1): Hcn1<tm2Kndl>/Hcn1<tm2Kndl> PMID:14651847
- Hdc (histidine decarboxylase): Hdc<tm1Nagy>/Hdc<tm1Nagy> PMID:16310870
- Htt (huntingtin): Htt<tm1Hay>/Htt<+> PMID:7774020
- Icam5 (intercellular adhesion molecule 5, telencephalin): Icam5<tm1(cre)Mmsh>/Icam5<tm1(cre)Mmsh> PMID:11135016
- Idua (iduronidase, alpha-L): Idua<tm1Clk>/Idua<tm1Clk> PMID:18022143
- Il6 (interleukin 6): Il6<tm1Kopf>/Il6<tm1Kopf> PMID:19378383; Il6<tm1Poli>/Il6<tm1Poli> PMID:15265638
- Jakmip1 (janus kinase and microtubule interacting protein 1): Jakmip1<tm1(KOMP)Vlcg>/Jakmip1<tm1(KOMP)Vlcg> PMID:26627310
- Kcnab2 (potassium voltage-gated channel, shaker-related subfamily, beta member 2): Kcnab2<tm1Kmc>/Kcnab2<tm1Kmc> PMID:21209188
- Ksr1 (kinase suppressor of ras 1): Ksr1<tm1Shaw>/Ksr1<tm1Shaw> PMID:16731514
- Lepr (leptin receptor): Lepr<db>/Lepr<db> PMID:12150780
- Limk1 (LIM domain kinase 1): Limk1<tm1Zpj>/Limk1<tm1Zpj> PMID:12123613
- Mbd5 (methyl-CpG binding domain protein 5): Mbd5<Gt(Ayu21-B205)Imeg>/Mbd5<+> PMID:25001218
- Mdk (midkine): Mdk<tm1Tmu>/Mdk<tm1Tmu> PMID:10096022
- Mid1 (midline 1): Mid1<tm1Mero>/Y PMID:20181585
- Neto1 (neuropilin (NRP) and tolloid (TLL)-like 1): Neto1<tm1Mci>/Neto1<tm1Mci> PMID:19243221
- Nlgn3 (neuroligin 3): Nlgn3<tm1.1Htz>/Nlgn3<tm1.1Htz> PMID:19360662
- Nos3 (nitric oxide synthase 3, endothelial cell): Nos3<tm1Gdk>/Nos3<tm1Gdk> PMID:10964974
- Npas2 (neuronal PAS domain protein 2): Npas2<tm1Slm>/Npas2<tm1Slm> PMID:10864874
- Nr2e1 (nuclear receptor subfamily 2, group E, member 1): Nr2e1<tm1Gsc>/Nr2e1<tm1Gsc> PMID:9394001
- Nrcam (neuronal cell adhesion molecule): Nrcam<tm1Gmt>/Nrcam<tm1Gmt> PMID:19540269
- Oprl1 (opioid receptor-like 1): Oprl1<tm1Hta>/Oprl1<tm1Hta> PMID:9707118
- Pah (phenylalanine hydroxylase): Pah<enu2>/Pah<enu2> PMID:10407053
- Pak3 (p21 (RAC1) activated kinase 3): Pak3<tm1.1Rpo>/Y PMID:31943058
- Pde4b (phosphodiesterase 4B, cAMP specific): Pde4b<enu1H>/Pde4b<enu1H> PMID:26272049
- Per1 (period circadian clock 1): Per1<tm1Drw>/Per1<tm1Drw> PMID:25673850
- Prex1 (phosphatidylinositol-3,4,5-trisphosphate-dependent Rac exchange factor 1): Prex1<tm1Hcew>/Prex1<tm1Hcew> PMID:26621702
- Ptma (prothymosin alpha): Ptma<tm1.1Got>/Ptma<+> PMID:28122138
- Rorb (RAR-related orphan receptor beta): Rorb<tm1Mba>/Rorb<tm1Mba> PMID:9670004
- Rps6ka3 (ribosomal protein S6 kinase A3): Rps6ka3<tm1Ljg>/Y PMID:11113183
- Shank2 (SH3 and multiple ankyrin repeat domains 2): Shank2<tm1Mgle>/Shank2<tm1Mgle> PMID:22699620
- Shank3 (SH3 and multiple ankyrin repeat domains 3): Shank3<tm2Gfng>/Shank3<tm2Gfng> PMID:27189882
- Skap2 (src family associated phosphoprotein 2): Skap2<Gt(VICTR20)21Lex>/Skap2<Gt(VICTR20)21Lex> PMID:24815314
- Src (src proto-oncogene, non-receptor tyrosine kinase): Src<inl>/Src<inl> PMID:26464974
- Tardbp (TAR DNA binding protein): Tardbp<em1Rhbr>/Tardbp<+> PMID:29556029
- Th (tyrosine hydroxylase): Th<tm1Tna>/Th<+> PMID:10704516
- Timp3 (tissue inhibitor of metalloproteinase 3): Timp3<tm1Osya>/Timp3<tm1Osya> PMID:19806081
- Tlr3 (toll-like receptor 3): Tlr3<tm1Flv>/Tlr3<tm1Flv> PMID:20713712
- Ube3a (ubiquitin protein ligase E3A): Ube3a<tm1Jwf>/Ube3a<+> PMID:15921919
- Ubr1 (ubiquitin protein ligase E3 component n-recognin 1): Ubr1<tm1Avar>/Ubr1<tm1Avar> PMID:12882367
- Zfp521 (zinc finger protein 521): Zfp521<tm1Nohk>/Zfp521<tm1Nohk> PMID:24676388
